Organism: Homo sapiens
Source: Alliance of Genome Resources disease annotations
Further genes annotated only to more specific terms: 1283
Evidence codes: IAGP association of genotype and phenotype; IEA electronic annotation; IEP expression pattern; IMP mutant phenotype

Associated genes (40):
- SERPINA5 (serpin family A member 5): marker, IEP PMID:22721676
- ITGB3 (integrin subunit beta 3): implicated via orthology, IEA based on Itgb3 (Rno)
- PTGER4 (prostaglandin E receptor 4): implicated via orthology, IEA based on Ptger4 (Rno)
- TACR3 (tachykinin receptor 3): implicated via orthology, IEA based on Tacr3 (Rno)
- SULT1A3 (sulfotransferase family 1A member 3): marker via orthology, IEA based on Sult1a1 (Rno)
- CNR1 (cannabinoid receptor 1): implicated via orthology, IEA based on Cnr1 (Rno)
- XDH (xanthine dehydrogenase): marker via orthology, IEA based on Xdh (Rno)
- GSTM1 (glutathione S-transferase mu 1): marker via orthology, IEA based on Gstm1 (Rno)
- PLCD1 (phospholipase C delta 1): implicated via orthology, IEA based on Plcd1 (Rno)
- MTHFR (methylenetetrahydrofolate reductase): implicated, IAGP PMID:10477457
- PTAFR (platelet activating factor receptor): implicated via orthology, IEA based on Ptafr (Rno)
- TSPAN8 (tetraspanin 8): marker, IEP PMID:22721676
- PHACTR1 (phosphatase and actin regulator 1): implicated, IAGP PMID:25420145; IAGP PMID:27792790; IAGP PMID:32475314
- TXN (thioredoxin): marker, IEP PMID:15694802
- PTGIS (prostaglandin I2 synthase): implicated, IAGP PMID:28108096
- FDXR (ferredoxin reductase): marker, IEP PMID:22721676
- CFD (complement factor D): marker, IEP PMID:22721676
- S100B (S100 calcium binding protein B): marker via orthology, IEA based on S100b (Rno)
- TACR1 (tachykinin receptor 1): implicated via orthology, IEA based on Tacr1 (Rno)
- NOS1 (nitric oxide synthase 1): marker via orthology, IEA based on Nos1 (Rno)
- GDF10 (growth differentiation factor 10): marker, IEP PMID:22721676
- BDKRB2 (bradykinin receptor B2): implicated, IMP PMID:9039147
- SULT1A4 (sulfotransferase family 1A member 4): marker via orthology, IEA based on Sult1a1 (Rno)
- MMP28 (matrix metallopeptidase 28): marker, IEP PMID:22721676
- ITLN1 (intelectin 1): marker, IEP PMID:22721676
- NNMT (nicotinamide N-methyltransferase): marker, IEP PMID:22721676
- CRHR2 (corticotropin releasing hormone receptor 2): implicated via orthology, IEA based on Crhr2 (Rno)
- TAC1 (tachykinin precursor 1): implicated via orthology, IEA based on Tac1 (Rno)
- RBP4 (retinol binding protein 4): marker, IEP PMID:28639612
- GPC3 (glypican 3): marker, IEP PMID:22721676
- ADRA1A (adrenoceptor alpha 1A): implicated via orthology, IEA based on Adra1a (Rno)
- F11R (F11 receptor): marker via orthology, IEA based on F11r (Rno)
- LUM (lumican): marker, IEP PMID:22721676
- POR (cytochrome p450 oxidoreductase): marker via orthology, IEA based on Por (Rno)
- PLN (phospholamban): marker via orthology, IEA based on Pln (Rno)
- SULT1A1 (sulfotransferase family 1A member 1): marker via orthology, IEA based on Sult1a1 (Rno)
- CAT (catalase): marker via orthology, IEA based on Cat (Rno)
- SULT1A2 (sulfotransferase family 1A member 2): marker via orthology, IEA based on Sult1a1 (Rno)
- MIR143 (microRNA 143): marker, IEP PMID:28057086
- ADK (adenosine kinase): implicated via orthology, IEA based on Adk (Rno)

Disease: artery disease
A vascular disease that is located in an artery.
Identifier: DOID:0050828
Synonyms: arterial disease; arterial disorder
Parent terms: is a vascular disease
Child terms with annotated genes: arterial calcification of infancy (2); peripheral artery disease (12); retinal arterial tortuosity (1); hypertension (721); Sneddon syndrome (1); arteriosclerosis (575); renal artery disease (5); coronary artery disease (477); carotid artery disease (131); cerebral arterial disease (201); aortic disease (334); pulmonary artery disease (26); Hypotension (4); Arterial Occlusive Diseases (598)
